negative regulation of cell division
Bos taurus, Gene Ontology annotations

Any process that stops, prevents, or reduces the frequency, rate or extent of cell division.

Identifier: GO:0051782
Synonyms: down regulation of cell division; down-regulation of cell division; downregulation of cell division
Parent terms: is a negative regulation of cellular process; is a regulation of cell division
Regulates: negatively regulates cell division
Child terms with annotated genes: negative regulation of cytokinesis (6)
Aspect: biological process
Evidence codes: IEA electronic annotation; ISS sequence or structural similarity

Genes annotated directly (4):
- MYC (MYC proto-oncogene, bHLH transcription factor): involved in, ISS; IEA
- BLM (BLM RecQ like helicase): involved in, IEA
- PTCH1 (patched 1): involved in, IEA
- GPR15LG (G protein-coupled receptor 15 ligand): involved in, IEA

Further genes annotated to more specific terms (6):
AURKB CHMP4C E2F7 E2F8 VPS4A ZFYVE19
